Organism: Homo sapiens
Source: miEAA, GO Annotations indirect mature

microRNAs (97):
hsa-miR-6086, hsa-miR-485-5p, hsa-miR-6727-3p, hsa-miR-744-3p, hsa-miR-4279, hsa-miR-26b-5p, hsa-miR-7855-5p, hsa-miR-3149, hsa-miR-1304-3p, hsa-miR-6840-3p, hsa-miR-4485-5p, hsa-miR-4423-5p, hsa-miR-4735-5p, hsa-miR-4252, hsa-miR-569, hsa-miR-6829-3p, hsa-miR-5692b, hsa-miR-3612, hsa-miR-548ah-3p, hsa-miR-4421, hsa-miR-6789-3p, hsa-miR-2276-3p, hsa-miR-4732-3p, hsa-miR-548c-3p, hsa-miR-4487,
hsa-miR-6790-3p, hsa-miR-2467-3p, hsa-miR-6821-3p, hsa-miR-23b-5p, hsa-miR-1228-3p, hsa-miR-6852-5p, hsa-miR-1910-3p, hsa-let-7b-5p, hsa-miR-1227-3p, hsa-miR-5692c, hsa-miR-7151-3p, hsa-miR-4710, hsa-miR-548am-3p, hsa-miR-6747-3p, hsa-miR-548aj-3p, hsa-miR-6783-3p, hsa-miR-1343-3p, hsa-miR-548s, hsa-miR-1277-5p, hsa-miR-377-3p, hsa-miR-665, hsa-miR-660-3p, hsa-miR-6884-5p, hsa-miR-558, hsa-miR-6511a-5p,
hsa-miR-6865-3p, hsa-miR-4722-3p, hsa-miR-548x-3p, hsa-miR-431-5p, hsa-miR-2053, hsa-miR-1827, hsa-miR-548j-3p, hsa-miR-10b-5p, hsa-miR-3160-3p, hsa-miR-3926, hsa-miR-5011-5p, hsa-miR-3620-3p, hsa-miR-5582-3p, hsa-miR-4537, hsa-miR-6802-3p, hsa-miR-4695-5p, hsa-miR-4257, hsa-miR-1306-5p, hsa-miR-939-3p, hsa-miR-744-5p, hsa-miR-1281, hsa-miR-17-3p, hsa-miR-367-5p, hsa-miR-214-3p, hsa-miR-433-5p,
hsa-miR-650, hsa-miR-3190-5p, hsa-miR-640, hsa-miR-6872-3p, hsa-miR-548ae-3p, hsa-miR-6742-3p, hsa-miR-548aq-3p, hsa-miR-190a-3p, hsa-miR-10a-5p, hsa-miR-590-3p, hsa-miR-4775, hsa-miR-6890-3p, hsa-miR-5692a, hsa-miR-1976, hsa-miR-6501-5p, hsa-miR-377-5p, hsa-miR-570-3p, hsa-miR-23a-5p, hsa-miR-548as-3p, hsa-miR-6791-3p, hsa-miR-183-5p, hsa-miR-4438

microRNA set: glutathione-disulfide reductase (NADPH) activity (GO:0004362)
